Peritoneal Fibrosis
Homo sapiens, Rat Genome Database disease ontology annotations

Disorder characterized by a wide range of structural changes in PERITONEUM, resulting from fibrogenic or inflammatory processes. Peritoneal fibrosis is a common complication in patients receiving PERITONEAL DIALYSIS and contributes to its gradual decrease in efficiency.

Identifier: DOID:9002488
Synonyms: Encapsulating Peritoneal Scleroses; Encapsulating Peritoneal Sclerosis; Peritoneal Fibroses; Peritoneal Fibrosing Syndrome; Peritoneal Fibrosing Syndromes; Peritoneal Scleroses
Parent terms: is a Fibrosis; is a Peritoneal Diseases
Evidence codes: EXP inferred from experiment; IDA direct assay; IEP expression pattern; ISO sequence orthology

Genes annotated directly (18):
- ACE (angiotensin I converting enzyme): treatment, ISO PMID:15770604; ISO PMID:19270231
- AGER (advanced glycosylation end-product specific receptor): treatment, ISO PMID:19759273
- CCL2 (C-C motif chemokine ligand 2): treatment, ISO PMID:23032084
- CCN2 (cellular communication network factor 2): treatment, ISO PMID:32585450
- COL3A1 (collagen type III alpha 1 chain): disease progression, ISO PMID:12691502 | treatment, ISO PMID:12911538
- DNMT1 (DNA methyltransferase 1): ISO PMID:25256793
- ERN1 (endoplasmic reticulum to nucleus signaling 1): treatment, ISO PMID:31836774
- F10 (coagulation factor X): ISO PMID:19458308
- F3 (coagulation factor III, tissue factor): ISO PMID:19458308
- F5 (coagulation factor V): ISO PMID:19458308
- FGF10 (fibroblast growth factor 10): ISO PMID:31431501 | treatment, ISO PMID:31431501
- PECAM1 (platelet and endothelial cell adhesion molecule 1): ISO PMID:22101032
- SERPINC1 (serpin family C member 1): treatment, IDA PMID:18458955
- SERPINE1 (serpin family E member 1): IEP PMID:25530106
- SERPINH1 (serpin family H member 1): disease progression, ISO PMID:12691502 | treatment, ISO PMID:12911538; ISO PMID:15458466; ISO PMID:32585450
- TGFB1 (transforming growth factor beta 1): EXP from CTD PMID:17199790 | treatment, ISO PMID:28190234
- TNFAIP6 (TNF alpha induced protein 6): treatment, ISO PMID:22912904
- XBP1 (X-box binding protein 1): treatment, ISO PMID:31836774
